Gene set: Splenic Tingible Body macrophage - Spleen
Species: Homo sapiens
Database: Enrichr library HuBMAP ASCTplusB augmented 2022
Set type: marker genes of a cell type
Resource: https://hubmapconsortium.github.io/ccf-asct-reporter/

Genes (102):
- CXCL12 (C-X-C motif chemokine ligand 12)
- TDRD10 (tudor domain containing 10)
- TBC1D8 (TBC1 domain family member 8)
- LILRB4 (leukocyte immunoglobulin like receptor B4)
- VCAM1 (vascular cell adhesion molecule 1)
- CTSZ (cathepsin Z)
- CST3 (cystatin C)
- CXCL16 (C-X-C motif chemokine ligand 16)
- CD5L (CD5 molecule like)
- CD163 (CD163 molecule)
- CTSS (cathepsin S)
- CYRIA (CYFIP related Rac1 interactor A)
- OLFML2B (olfactomedin like 2B)
- ADAMTSL4 (ADAMTS like 4)
- FGD2 (FYVE, RhoGEF and PH domain containing 2)
- SPIC (Spi-C transcription factor)
- THEMIS2 (thymocyte selection associated family member 2)
- CXCR2P1 (C-X-C motif chemokine receptor 2 pseudogene 1)
- LYVE1 (lymphatic vessel endothelial hyaluronan receptor 1)
- SIRPB1 (signal regulatory protein beta 1)
- SELENON (selenoprotein N)
- ACSM5 (acyl-CoA synthetase medium chain family member 5)
- PRKCD (protein kinase C delta)
- TNFRSF1B (TNF receptor superfamily member 1B)
- RTN2 (reticulon 2)
- PTAFR (platelet activating factor receptor)
- IGHG3 (immunoglobulin heavy constant gamma 3 (G3m marker))
- CROCC2 (ciliary rootlet coiled-coil, rootletin family member 2)
- KCNMA1 (potassium calcium-activated channel subfamily M alpha 1)
- PLB1 (phospholipase B1)
- DAAM2 (dishevelled associated activator of morphogenesis 2)
- RNASE1 (ribonuclease A family member 1, pancreatic)
- CETP (cholesteryl ester transfer protein)
- MS4A4A (membrane spanning 4-domains A4A)
- C1QC (complement C1q C chain)
- CTSB (cathepsin B)
- TMEM37 (transmembrane protein 37)
- FLVCR2 (FLVCR choline and putative heme transporter 2)
- FCGR3A (Fc gamma receptor IIIa)
- GASK1B (golgi associated kinase 1B)
- APOE (apolipoprotein E)
- SELENOP (selenoprotein P)
- NOTCH3 (notch receptor 3)
- VSIG4 (V-set and immunoglobulin domain containing 4)
- SCARB2 (scavenger receptor class B member 2)
- TLR8 (toll like receptor 8)
- VPS37C (VPS37C subunit of ESCRT-I)
- CSF1R (colony stimulating factor 1 receptor)
- EHBP1L1 (EH domain binding protein 1 like 1)
- IFI30 (IFI30 lysosomal thiol reductase)
- ADAM15 (ADAM metallopeptidase domain 15)
- RASSF4 (Ras association domain family member 4)
- DGAT2 (diacylglycerol O-acyltransferase 2)
- MCOLN1 (mucolipin TRP cation channel 1)
- DAB2 (DAB adaptor protein 2)
- RAB34 (RAB34, member RAS oncogene family)
- TICAM2 (TIR domain containing adaptor molecule 2)
- NPL (N-acetylneuraminate pyruvate lyase)
- UAP1L1 (UDP-N-acetylglucosamine pyrophosphorylase 1 like 1)
- ALPL (alkaline phosphatase, biomineralization associated)
- NCKAP5 (NCK associated protein 5)
- TMT1B (thiol methyltransferase 1B)
- PLVAP (plasmalemma vesicle associated protein)
- P2RY12 (purinergic receptor P2Y12)
- C1QA (complement C1q A chain)
- NUDT16 (nudix hydrolase 16)
- ZNF185 (zinc finger protein 185 with LIM domain)
- CREG1 (cellular repressor of E1A stimulated genes 1)
- CCL24 (C-C motif chemokine ligand 24)
- SLCO2B1 (solute carrier organic anion transporter family member 2B1)
- IGSF6 (immunoglobulin superfamily member 6)
- P2RY13 (purinergic receptor P2Y13)
- CD68 (CD68 molecule)
- LILRB5 (leukocyte immunoglobulin like receptor B5)
- C1orf54 (chromosome 1 open reading frame 54)
- MARCO (macrophage receptor with collagenous structure)
- SNX30 (sorting nexin family member 30)
- TNFSF13 (TNF superfamily member 13)
- KCNJ10 (potassium inwardly rectifying channel subfamily J member 10)
- EDNRB (endothelin receptor type B)
- C1QB (complement C1q B chain)
- COL4A2 (collagen type IV alpha 2 chain)
- HMOX1 (heme oxygenase 1)
- THBD (thrombomodulin)
- CAVIN2 (caveolae associated protein 2)
- GRN (granulin precursor)
- CPM (carboxypeptidase M)
- TOR4A (torsin family 4 member A)
- SELENBP1 (selenium binding protein 1)
- CMKLR1 (chemerin chemokine-like receptor 1)
- TRPV4 (transient receptor potential cation channel subfamily V member 4)
- CD163L1 (CD163 molecule like 1)
- LIMCH1 (LIM and calponin homology domains 1)
- PILRA (paired immunoglobin like type 2 receptor alpha)
- ITGB5 (integrin subunit beta 5)
- APOC1 (apolipoprotein C1)
- IGSF21 (immunoglobin superfamily member 21)
- SLC7A8 (solute carrier family 7 member 8)
- HLA-DQB1 (major histocompatibility complex, class II, DQ beta 1)
- RAB20 (RAB20, member RAS oncogene family)
- VEGFA (vascular endothelial growth factor A)
- ADAMTS2 (ADAM metallopeptidase with thrombospondin type 1 motif 2)
